Organism: Homo sapiens
Source: Probes & Drugs

Targets (6):
- DRD2 (dopamine receptor D2): cellular pActivity 7.04
- SSTR1 (somatostatin receptor 1): cellular pActivity 7.0
- SSTR2 (somatostatin receptor 2): cellular pActivity 9.75
- SSTR3 (somatostatin receptor 3): cellular pActivity 6.84
- SSTR4 (somatostatin receptor 4): cellular pActivity 8.49
- SSTR5 (somatostatin receptor 5): cellular pActivity 9.13

Compound: PD085753
